Organism: Mus musculus
Source: Alliance of Genome Resources disease annotations
Evidence codes: IEA electronic annotation

Associated genes (8):
- Itgb3 (integrin beta 3): implicated via orthology, IEA based on mys (Dme)
- Cdh1 (cadherin 1): implicated via orthology, IEA based on CDH1 (Hsa)
- Itgb6 (integrin beta 6): implicated via orthology, IEA based on mys (Dme)
- Itgb7 (integrin beta 7): implicated via orthology, IEA based on mys (Dme)
- Itgb5 (integrin beta 5): implicated via orthology, IEA based on mys (Dme)
- Itgb1 (integrin beta 1 (fibronectin receptor beta)): implicated via orthology, IEA based on mys (Dme)
- Itgb2l (integrin beta 2-like): implicated via orthology, IEA based on mys (Dme)
- Itgb2 (integrin beta 2): implicated via orthology, IEA based on mys (Dme)

Disease: gastric diffuse adenocarcinoma
A gastric adenocarcinoma that is characterized by the presence of a diffuse infiltrate, composed of individual adenocarcinoma cells or groups of adenocarcinoma cells in a fibrous or mucoid stroma.
Identifier: DOID:6217
Synonyms: adenocarcinoma of linitis plastica type; diffuse type adenocarcinoma; diffuse type carcinoma
Parent terms: is a gastric adenocarcinoma
